Organism: Drosophila melanogaster
Source: Gene Ontology annotations
Aspect: molecular function
Evidence codes: IBA biological aspect of ancestor; IDA direct assay; IMP mutant phenotype

Genes annotated directly (2):
- Ca-alpha1T (Ca[2+]-channel protein alpha[[1]] subunit T): enables, IMP PMID:22183725; IDA PMID:26647714; IBA
- cac (cacophony): enables, IMP PMID:22183725

GO term: low voltage-gated calcium channel activity
Enables the transmembrane transfer of a calcium ion by a low voltage-gated channel. A low voltage-gated channel is a channel whose open state is dependent on low voltage across the membrane in which it is embedded.
Identifier: GO:0008332
Synonyms: low voltage gated calcium channel activity; low voltage-dependent calcium channel activity
Parent terms: is a voltage-gated calcium channel activity
